# homocystinuria-megaloblastic anemia cblE type

Organism: Rattus norvegicus
Source: Rat Genome Database disease ontology annotations
Evidence codes: ISO sequence orthology

An amino acid metabolic disorder characterized by failure of cells to incorporate methyltetrahydrofolate into methionine and somewhat variable features that include delayed psychomotor development, hypotonia, megaloblastic anemia, homocystinuria, and hypomethioninemia that has material basis in homozygous or compound heterozygous mutation in the MTRR gene on chromosome 5p15.31.

Genes annotated directly (2):
- Mtrr (5-methyltetrahydrofolate-homocysteine methyltransferase reductase): ISO from CTD; ISO from ClinVar PMID:10484769 | susceptibility, ISO from OMIM
- Per3 (period circadian regulator 3): ISO from ClinVar PMID:25741868

Identifier: DOID:0112255
Synonyms: functional methionine synthase deficiency type cblE; HMAE; HOMOCYSTINURIA-MEGALOBLASTIC ANEMIA, cblE COMPLEMENTATION TYPE; homocystinuria-megaloblastic anemia due to defect in cobalamin metabolism, cblE complementation type; Methylcobalamin Deficiency, CblE Type; Vitamin B12-Responsive Homocystinuria, CblE Type
Parent terms: is a autosomal recessive disease; is a Homocystinuria-Megaloblastic Anemia
